GO term: dicarboxylic acid transmembrane transporter activity
Species: Xenopus tropicalis
Database: Gene Ontology annotations
Description: Enables the transfer of dicarboxylic acids from one side of a membrane to the other. A dicarboxylic acid is an organic acid with two COOH groups.
Identifier: GO:0005310
Parent terms: is a carboxylic acid transmembrane transporter activity
Child terms with annotated genes: glutamate-gated receptor activity (20); L-glutamate transmembrane transporter activity (16); folic acid transmembrane transporter activity (1); alpha-ketoglutarate transmembrane transporter activity (2); C4-dicarboxylate transmembrane transporter activity (10); sodium:dicarboxylate symporter activity (10); oxalate transmembrane transporter activity (12)
Aspect: molecular function
Evidence codes: IEA electronic annotation

Genes annotated directly (2):
- slc13a2 (solute carrier family 13 member 2): enables, IEA
- slc25a10 (solute carrier family 25 member 10): enables, IEA

Further genes annotated to more specific terms (55):
- grin2d (glutamate receptor, ionotropic, N-methyl D-aspartate 2D)
- slc7a11 (solute carrier family 7 member 11)
- grin2c (glutamate receptor, ionotropic, N-methyl D-aspartate 2C)
- slc1a7 (solute carrier family 1 (glutamate transporter), member 7)
- grik5 (glutamate receptor, ionotropic, kainate 5)
- grik4 (glutamate receptor, ionotropic, kainate 4)
- gria2 (glutamate receptor, ionotropic, AMPA 2)
- slc26a1 (solute carrier family 26 (anion exchanger), member 1)
- slc25a11 (solute carrier family 25 member 11)
- grik3 (glutamate receptor, ionotropic, kainate 3)
- slc26a4l (solute carrier family 26 member 4 like)
- slc26a3.2 (solute carrier family 26 member 3)
- dedd2 (death effector domain containing 2)
- slc1a1 (solute carrier family 1 (neuronal/epithelial high affinity glutamate transporter, system Xag), member 1)
- gria1 (glutamate receptor, ionotropic, AMPA 1)
- slc1a3 (solute carrier family 1 member 3)
- cd151 (CD151 molecule (Raph blood group))
- slc1a2 (solute carrier family 1 member 2)
- slc26a2.2 (solute carrier family 26 (sulfate transporter), member 2, gene 2)
- grik1 (glutamate receptor, ionotropic, kainate 1)
- grin2a (glutamate receptor, ionotropic, N-methyl D-aspartate 2A)
- LOC105947015 (solute carrier family 26 member 6-like)
- slc26a4.3 (solute carrier family 26 member 4 gene 3)
- slc25a13 (solute carrier family 25 member 13)
- grik2 (glutamate receptor, ionotropic, kainate 2)
- slc25a22l (solute carrier family 25 (mitochondrial carrier: glutamate), member 22 like)
- slc26a6 (solute carrier family 26 member 6)
- slc26a2 (solute carrier family 26 member 2)
- slc1a5 (solute carrier family 1 member 5)
- grin3a (glutamate receptor, ionotropic, N-methyl-D-aspartate 3A)
- grid2 (glutamate receptor, ionotropic, delta 2)
- slc1a6 (solute carrier family 1 (high affinity aspartate/glutamate transporter), member 6)
- slc19a1 (solute carrier family 19 (folate transporter), member 1)
- slc1a4 (solute carrier family 1 (glutamate/neutral amino acid transporter), member 4)
- gria3 (glutamate receptor, ionotropic, AMPA 3)
- slc13a3 (solute carrier family 13 (sodium-dependent dicarboxylate transporter), member 3)
- slc26a3 (solute carrier family 26, member 3, gene 1)
- grid1 (glutamate receptor, ionotropic, delta 1)
- slc26a5 (solute carrier family 26 member 5)
- slc26a10 (solute carrier family 26 member 10)
- slc25a12 (solute carrier family 25 member 12)
- grin3b (glutamate receptor, ionotropic, N-methyl-D-aspartate 3B)
- slc25a18 (solute carrier family 25 member 18)
- gria4 (glutamate receptor, ionotropic, AMPA 4)
- LOC100496635 (excitatory amino acid transporter 2)
- grin1 (glutamate ionotropic receptor NMDA type subunit 1)
- slc13a5 (solute carrier family 13 member 5)
- slc25a22 (solute carrier family 25 (mitochondrial carrier: glutamate), member 22)
- slc26a7 (solute carrier family 26 (anion exchanger), member 7)
- grik5l (glutamate ionotropic receptor kainate type subunit 5 like)
- slc17a8 (solute carrier family 17 (vesicular glutamate transporter), member 8)
- slc17a6 (solute carrier family 17 member 6)
- slc17a7 (solute carrier family 17 (vesicular glutamate transporter), member 7)
- grin2b (glutamate receptor, ionotropic, N-methyl D-aspartate 2B)
- LOC100496215 (excitatory amino acid transporter 5)
